microRNA: rno-miR-26b-5p
Species: Rattus norvegicus
Database: miRDB v6.0
Method: targets predicted by MirTarget, scored from 50 to 100; a score above 80 is most likely real

Predicted targets, score 80 to 90 (130):
- 2510039O18Rikl (RIKEN cDNA 2510039O18 gene like)
- Abcc4 (ATP binding cassette subfamily C member 4)
- Acsl3 (acyl-CoA synthetase long-chain family member 3)
- Adam19 (ADAM metallopeptidase domain 19)
- Aldh5a1 (aldehyde dehydrogenase 5 family, member A1)
- Alg5 (ALG5, dolichyl-phosphate beta-glucosyltransferase)
- Anks1a (ankyrin repeat and sterile alpha motif domain containing 1A)
- Ap1s3 (adaptor related protein complex 1 subunit sigma 3)
- Ark2n (arkadia (RNF111) N-terminal like PKA signaling regulator 2N)
- Armcx2 (armadillo repeat containing, X-linked 2)
- Aspn (asporin)
- Atp1a2 (ATPase Na+/K+ transporting subunit alpha 2)
- B4galt1 (beta-1,4-galactosyltransferase 1)
- Bak1 (BCL2-antagonist/killer 1)
- Bloc1s2 (biogenesis of lysosomal organelles complex-1, subunit 2)
- Ca13 (carbonic anhydrase 13)
- Cacna1c (calcium voltage-gated channel subunit alpha1 C)
- Camsap1 (calmodulin regulated spectrin-associated protein 1)
- Ccdc28a (coiled-coil domain containing 28A)
- Ccnj (cyclin J)
- Ccnt2 (cyclin T2)
- Cd200 (Cd200 molecule)
- Cdk2ap1 (cyclin-dependent kinase 2 associated protein 1)
- Cemip2 (cell migration inducing hyaluronidase 2)
- Cldnd1 (claudin domain containing 1)
- Cops2 (COP9 signalosome subunit 2)
- Crebbp (CREB binding lysine acetyltransferase)
- Crebzf (CREB/ATF bZIP transcription factor)
- Ctsl (cathepsin L)
- Dab2 (DAB adaptor protein 2)
- Dcdc2a (doublecortin domain containing 2a)
- Dnajc21 (DnaJ heat shock protein family (Hsp40) member C21)
- Ehd1 (EH-domain containing 1)
- Eif3a (eukaryotic translation initiation factor 3, subunit A)
- Elapor2 (endosome-lysosome associated apoptosis and autophagy regulator family member 2)
- Ep400 (E1A binding protein p400)
- Epha2 (Eph receptor A2)
- Erlin1 (ER lipid raft associated 1)
- Etf1 (eukaryotic translation termination factor 1)
- Ezh2 (enhancer of zeste 2 polycomb repressive complex 2 subunit)
- Fam222b (family with sequence similarity 222, member B)
- Fam53b (family with sequence similarity 53, member B)
- Fbxl19 (F-box and leucine-rich repeat protein 19)
- Fbxo11 (F-box protein 11)
- Fbxo22 (F-box protein 22)
- G2e3 (G2/M-phase specific E3 ubiquitin protein ligase)
- Gnpnat1 (glucosamine-phosphate N-acetyltransferase 1)
- Gpsm1 (G-protein signaling modulator 1)
- Grb10 (growth factor receptor bound protein 10)
- Grtp1 (growth hormone regulated TBC protein 1)
- Hdx (highly divergent homeobox)
- Hgf (hepatocyte growth factor)
- Hoxc4 (homeo box C4)
- Hoxd13 (homeo box D13)
- Kiaa0319l (KIAA0319 like)
- Klf10 (KLF transcription factor 10)
- Klhl42 (kelch-like family, member 42)
- Klra17 (killer cell lectin-like receptor, subfamily A, member 17)
- Lnx2 (ligand of numb-protein X 2)
- Lrch1 (leucine rich repeats and calponin homology domain containing 1)
- Mab21l1 (mab-21 like 1)
- Man2a1 (mannosidase, alpha, class 2A, member 1)
- Map7d3 (MAP7 domain containing 3)
- Matr3 (matrin 3)
- Mier3 (MIER family member 3)
- Mmp12 (matrix metallopeptidase 12)
- Mras (muscle RAS oncogene homolog)
- Mtx2 (metaxin 2)
- Naa15 (N(alpha)-acetyltransferase 15, NatA auxiliary subunit)
- Nabp1 (nucleic acid binding protein 1)
- Nagpa (N-acetylglucosamine-1-phosphodiester alpha-N-acetylglucosaminidase)
- Nampt (nicotinamide phosphoribosyltransferase)
- Nceh1 (neutral cholesterol ester hydrolase 1)
- Ndfip2 (Nedd4 family interacting protein 2)
- Nfe2l3 (NFE2 like bZIP transcription factor 3)
- Nrsn1 (neurensin 1)
- Nus1 (NUS1 dehydrodolichyl diphosphate synthase subunit)
- Nxpe3 (neurexophilin and PC-esterase domain family, member 3)
- Palb2 (partner and localizer of BRCA2)
- Pals2 (protein associated with LIN7 2, MAGUK p55 family member)
- Pawr (pro-apoptotic WT1 regulator)
- Peli2 (pellino E3 ubiquitin protein ligase family member 2)
- Pfkfb2 (6-phosphofructo-2-kinase/fructose-2,6-biphosphatase 2)
- Phaf1 (phagophore assembly factor 1)
- Phf20l1 (PHD finger protein 20-like 1)
- Plekhh1 (pleckstrin homology, MyTH4 and FERM domain containing H1)
- Plp1 (proteolipid protein 1)
- Ppig (peptidylprolyl isomerase G)
- Prkcq (protein kinase C, theta)
- Qrfprl (pyroglutamylated RFamide peptide receptor like)
- Rap2c (RAP2C, member of RAS oncogene family)
- Rassf3 (Ras association domain family member 3)
- Rb1 (RB transcriptional corepressor 1)
- Rcn2 (reticulocalbin 2)
- Rdh14 (retinol dehydrogenase 14)
- Rhoq (ras homolog family member Q)
- Rnf6 (ring finger protein 6)
- Rrp15 (ribosomal RNA processing 15 homolog)
- Sar1b (secretion associated, Ras related GTPase 1B)
- Sbno1 (strawberry notch homolog 1)
- Slc19a2 (solute carrier family 19 member 2)
- Slc25a46 (solute carrier family 25, member 46)
- Slc30a5 (solute carrier family 30 member 5)
- Slc38a6 (solute carrier family 38, member 6)
- Slc9a2 (solute carrier family 9 member A2)
- Snn (stannin)
- Stmn1 (stathmin 1)
- Styx (serine/threonine/tyrosine interacting protein)
- Tesk2 (testis associated actin remodelling kinase 2)
- Tmed2 (transmembrane p24 trafficking protein 2)
- Tmem33 (transmembrane protein 33)
- Tmem41b (transmembrane protein 41B)
- Tob1 (transducer of ErbB-2.1)
- Trim65 (tripartite motif-containing 65)
- Trpc3 (transient receptor potential cation channel, subfamily C, member 3)
- Ttpa (alpha tocopherol transfer protein)
- Twf1 (twinfilin actin-binding protein 1)
- Txndc15 (thioredoxin domain containing 15)
- Ube2e2 (ubiquitin-conjugating enzyme E2E 2)
- Ube2h (ubiquitin-conjugating enzyme E2H)
- Ubn2 (ubinuclein 2)
- Ugt8 (UDP glycosyltransferase 8)
- Usp15 (ubiquitin specific peptidase 15)
- Usp25 (ubiquitin specific peptidase 25)
- Wnk1 (WNK lysine deficient protein kinase 1)
- Zcchc24 (zinc finger CCHC-type containing 24)
- Zfhx4 (zinc finger homeobox 4)
- Zfp275 (zinc finger protein 275)
- Zfp330 (zinc finger protein 330)
- Zfp598 (zinc finger protein 598)

Predicted targets, score 90 to 100 (83):
Gmds, Fam98a, Rcor1, Zfp608, Srp19, Dmrt3, Jag1, Fgd1, Hyal4, Plod2, Ulk1, Kpna2, Adm, Slc38a2, Ulk2, Zfp410, Prkcd, Osbpl11, Ccn2, Crebrf, Adam17, Rbm24, Stradb, Nup88, Abca5,
Epc1, Pcdh18, Ttc13, Chac1, C1h9orf40, Bod1, Slc25a16, Il36b, Smad1, Mapk6, Inhbb, Zfp518a, Tsc22d2, Zfp667, Msantd1, Usp3, Tmem68, Tmx1, Sft2d3, Clasp2, Dusp5, Timcc, Nab1, Gata5, Xpa,
Capn10, Strbp, Prr5l, Ssh2, Tnrc6b, Cpsf2, Ppp3cb, Skp2, Stk39, Mxi1, Stac2, Cdk8, Vangl2, Epb41l3, Epc2, Rps6ka2, Usp9x, Tmem184b, Ube4b, Cipc, Nap1l5, Zdhhc6, Eri2, Lsm12, Ppp1r15b,
Bfar, Chfr, Rab5if, Hsbp1, Ccnjl, Mtfmt, Anks1b, Slc7a11

Transcript models since retired from RefSeq, score 80 or more (4):
NM_001024779, NM_001106467, NM_001106690, NM_001106914
